Organism: Mus musculus
Source: miEAA, miRTarBase mature

microRNAs (2):
mmu-miR-10b-5p, mmu-miR-376b-3p

microRNA set: Hoxd10
